Organism: Homo sapiens
Source: Harmonizome dataset NURSA Protein Complexes
Set type: protein complex
Association: protein-protein complex associations by identification of protein in complex recovered using IP-MS
Measurement: protein complex by immuno-precipitation followed by mass spectrometry

Genes (113):
ACTG1, ACTG2, AHNAK, AIMP1, AKAP1, ANP32A, B3GLCT, BIRC6, CACNA1I, CACUL1, CAD, CCAR2, CFAP46, CSNK2B, CWC22, CYLD, DARS1, DCD, DDX17, DDX21, DET1, DHX37, DIABLO, DNAH1, DNAH2,
DNHD1, DNM1L, DST, DYNC1H1, EEF1A1, EEF1A2, EEF1D, EEF1G, EPRS1, ESCO2, ESYT2, HNRNPR, HNRNPU, HOMER3, HSP90AA1, HSPA1B, HSPA2, HSPA4, HSPA5, HSPA6, HSPA8, HSPB1, ILF3, KARS1, KCNJ8,
KLHL7, KNL1, KPNA1, KPNA5, KPNA6, KPNB1, LAMA4, LARS1, LMNA, LOC100128398, LOC100134240, LRRC70, MAP3K8, NAT10, NSFL1C, NUCLEOLIN, NUP153, NUP50, OGFR, OR6N2, PCMT1, PIH1D2, PRDX1, PRDX4, PRKAR2A,
PTRH1, RARS1, RBBP7, REL, RNMT, ROCK2, RPL10A, RPL11, RPL14, RPL22, RPL7, RPS14, RPS19, RPS3, RUVBL2, SF3A3, SMARCE1, SPATA31G1, ST8SIA6, SYNE1, SYP, TCP1, TOP2A, TRIM27, TUBA1C,
TUBA3E, TUBB, TUBB2A, TUBB4B, TUBB6, UBA52, UBE2O, UPF1, VCP, VIM, WDR47, ZNF267, ZSCAN16

Set: BL668 (BIRC6)
